# type 2 orexin receptor binding

Organism: Rattus norvegicus
Source: Gene Ontology annotations
Aspect: molecular function
Evidence codes: IBA biological aspect of ancestor; IDA direct assay

Binding to a type 2 orexin receptor.

Genes annotated directly (1):
- Hcrt (hypocretin neuropeptide precursor): enables, IDA PMID:12890892; IBA

Identifier: GO:0031772
Synonyms: OX2 orexin receptor binding; type 2 hypocretin receptor binding
Parent terms: is a orexin receptor binding
